Structure: axial skeleton cervical region
Species: Mus musculus
Database: Alliance of Genome Resources curated wild-type expression
Identifier: EMAPA:17215
Parent terms: part of axial skeleton
Child terms with annotated genes: cervical vertebral pre-cartilage condensation (2); cervical vertebral cartilage condensation (35); cervical vertebra (22); cervical intervertebral disc (31)
Aspect: anatomical structure

Genes expressed here (32):
- BC039771 (cDNA sequence BC039771): (TS23, RNA in situ) PMID:21267068
- Cit (citron): (TS23, RNA in situ) PMID:21267068
- Cldn1 (claudin 1): (TS23, RNA in situ) PMID:21267068
- Col2a1 (collagen, type II, alpha 1): (TS22, RNA in situ) PMID:1879363
- Col9a2 (collagen, type IX, alpha 2): (TS23, RNA in situ) PMID:21267068
- Cops7b (COP9 signalosome subunit 7B): (TS23, RNA in situ) PMID:21267068
- Dnm3os (dynamin 3, opposite strand): (TS19, RNA in situ) PMID:15885504
- Egfr (epidermal growth factor receptor): (TS23, RNA in situ) PMID:21267068
- Epyc (epiphycan): (TS23, RNA in situ) PMID:21267068
- Fbln5 (fibulin 5): (TS23, RNA in situ) PMID:21267068
- Fbln7 (fibulin 7): (TS23, RNA in situ) PMID:21267068
- Fibin (fin bud initiation factor homolog (zebrafish)): (TS23, RNA in situ) PMID:21267068
- Fzd9 (frizzled class receptor 9): (TS23, RNA in situ) PMID:21267068
- Gpx7 (glutathione peroxidase 7): (TS23, RNA in situ) PMID:21267068
- Ibsp (integrin binding sialoprotein): (TS23, RNA in situ) PMID:21267068
- Inhba (inhibin beta-A): (TS20, RNA in situ) PMID:7821227
- Irx2 (Iroquois homeobox 2): (TS23, RNA in situ) PMID:21267068
- Itga10 (integrin, alpha 10): (TS23, RNA in situ) PMID:21267068
- Kdelr2 (KDEL (Lys-Asp-Glu-Leu) endoplasmic reticulum protein retention receptor 2): (TS23, RNA in situ) PMID:21267068
- Loxl3 (lysyl oxidase-like 3): (TS23, RNA in situ) PMID:21267068
- Ltv1 (LTV1 ribosome biogenesis factor): (TS23, RNA in situ) PMID:21267068
- Man1a (mannosidase 1, alpha): (TS23, RNA in situ) PMID:21267068
- Metrnl (meteorin, glial cell differentiation regulator-like): (TS23, RNA in situ) PMID:21267068
- Mir804 (microRNA 804): (TS23, RNA in situ) PMID:21267068
- Nid1 (nidogen 1): (TS23, RNA in situ) PMID:21267068
- Rflna (refilin A): (TS23, RNA in situ) PMID:21267068
- Sgms2 (sphingomyelin synthase 2): (TS23, RNA in situ) PMID:21267068
- Slc26a2 (solute carrier family 26 (sulfate transporter), member 2): (TS23, RNA in situ) PMID:21267068
- Slc40a1 (solute carrier family 40 (iron-regulated transporter), member 1): (TS23, RNA in situ) PMID:21267068
- Slc5a3 (solute carrier family 5 (inositol transporters), member 3): (TS23, RNA in situ) PMID:21267068
- Smagp (small cell adhesion glycoprotein): (TS23, RNA in situ) PMID:21267068
- Vill (villin-like): (TS23, RNA in situ) PMID:21267068

Further genes annotated to more specific terms (76):
Gask1b Arnt Guca2a Ccn1 Stc1 Hoxb8 Dpp6 Hoxb3 Pamr1 Hoxd4 Hoxb4 Slc35e3 Bmp5 Cdh2 Mkx Mmp13 Matn3 Hoxa3 Sdc4 Hoxa5 Clec3a Rarg Parp8 Ribc2 Mtss2
Pkd1 Chad Fosl2 Mmp9 Sorbs1 Thbd Pax1 Cdkn1c Gata6 Timp1 Eif3i En1 Bmper Sost Meox1 Hoxa4 Trpv4 Wdpcp Scube2 Ogn Ihh Tle3 Chrd Hoxd3 Eva1b
Grb10 Iqgap2 Ndnf Mab21l2 Col24a1 Hoxc5 Plod1 Srpx Trps1 Sox9 Col1a1 Rbm48 Hoxb6 Foxa3 Dpt Esr1 Arf4 Whrn Hoxb5 Ccn2 Efemp1 Hoxc6 Foxl2 Fam91a1 Foxc2
Fgf12
